GO term: intracellular sodium-activated potassium channel activity
Species: Bos taurus
Database: Gene Ontology annotations
Description: Enables the transmembrane transfer of potassium by a channel that opens in response to stimulus by a sodium ion or ions. Transport by a channel involves facilitated diffusion of a solute (by an energy-independent process) involving passage through a transmembrane aqueous pore or channel, without evidence for a carrier-mediated mechanism. Sodium activated potassium channels have distinctive properties, including a large single channel conductance, subconductance states, and a block of single channel currents at positive potentials, similar to inward rectification.
Identifier: GO:0005228
Synonyms: intracellular sodium activated potassium channel activity
Parent terms: is a potassium channel activity; is a monoatomic ion-gated channel activity; is a ligand-gated monoatomic cation channel activity
Aspect: molecular function
Evidence codes: IBA biological aspect of ancestor; IEA electronic annotation

Genes annotated directly (2):
- KCNT2 (potassium sodium-activated channel subfamily T member 2): enables, IBA
- KCNT1 (potassium sodium-activated channel subfamily T member 1): enables, IEA
